# Adult-onset foveomacular vitelliform dystrophy ORPHA:99000

Organism: Homo sapiens
Source: Enrichr library Orphanet Augmented 2021
Set type: genes associated with a disease
Resource: http://www.orphadata.org/

Genes (103):
MAGI2, CROCCP3, UNC80, CCDC30, SLC24A4, PLA2G4C, OPN1LW, ZNF471, AP000769, N4BP2L2, SLC7A14, ZNF333, ZNF540, GABRR3, SLC24A2, CLN5, AGO3, ZNF280D, RHO, FBXL20, BAZ2B, SAG, CATSPER2, ZNF506, ABCA9,
MCF2L2, NPHP3, TBCK, LASP1NB, ZSCAN30, MPP4, SENP7, PRPH2, RS1, BEST1, CREBRF, EZH1, CUBN, LRIT1, ZNF844, KCNB1, GPR155, RFTN2, KCNJ6, RCVRN, CLK4, CPLX4, AVIL, PLXDC1, NEGR1,
PIK3C3, LRRTM2, CFAP69, IMPG1, ZNF493, FRY, BBIP1, B3GALT2, HYCC2, ZNF154, ZNF347, NPVF, INTU, AMY2B, PDE6A, MBD5, RAX2, CCDC144A, BRD10, SYNE1, FAM228B, SLC4A5, SCAPER, CRX, EYS,
GRM6, CARF, ZBTB20, DEFB119, CNGB1, BLTP1, AAK1, BCLAF3, ZBTB37, UNC13C, SCRG1, GRIK1, CACNA1A, ASPA, PDC, CDKL5, RGR, IMPG2, ZNF528, ZC3H6, TMC2, NCOA1, PDE6C, TRMT9B, PLEKHM3,
ZNF382, KANSL1L, SGIP1
